GO term: positive regulation of macrophage cytokine production
Species: Gallus gallus
Database: Gene Ontology annotations
Description: Any process that increases the rate, frequency or extent of macrophage cytokine production. Macrophage cytokine production is the appearance of a chemokine due to biosynthesis or secretion following a cellular stimulus, resulting in an increase in its intracellular or extracellular levels.
Identifier: GO:0060907
Parent terms: is a regulation of macrophage cytokine production; is a positive regulation of myeloid leukocyte cytokine production involved in immune response
Regulates: positively regulates macrophage cytokine production
Aspect: biological process
Evidence codes: IBA biological aspect of ancestor; IEA electronic annotation

Genes annotated directly (4):
- LAPTM5 (lysosomal protein transmembrane 5): involved in, IEA
- SIRT1 (sirtuin 1): involved in, IEA
- SEMA7A (semaphorin 7A): involved in, IEA
- CD74 (CD74 molecule): involved in, IBA; IEA
